Transcription factor: ZNF584 (zinc finger protein 584)
Species: Homo sapiens
Database: ChEA3 tissue library, urinary
Content: genes co-expressed with the factor in samples of this tissue

Co-expressed genes (300):
FAAP24, HMGB1P8, MTPAP, PUS1, CENPL, C12orf43, TRUB2, CTRC, DFFB, MORN3, AL354828.1, P2RX5-TAX1BP3, SPC24, ZNF716, IZUMO2, ZNF530, TSLIG3C, ZNF829, AC105339.1, ZNF70, PSPN, RP11-570L14.1, EXOSC2, TERB1, IRGQ,
TLCD2, BEND2, LRRC37A9P, DAND5, DBF4B, CNBD2, PTGES3L, CA6, AC074019.2, PSMG4, SKA1, STKLD1, AC111200.2, PLD6, COX6B2, SLC19A4P, CRX, CEP76, ZNF843, PANO1, SEMA4F, ZNF169, DNAJC5B, ZNF639, RPS6P20,
ZNF620, ZNF230, RP11-270M14.1, ZNF90P3, CCDC163, ZSCAN22, C1orf167, METTL2A, FBXL18, ARHGEF39, RP11-77H9.1, THOC5, ABHD1, NUDT19, PTCD1, LINC02210, ZNF382, SPATA21, NME6, QTRT2, GFI1B, RP13-130D24.1, ZBTB25, LA16C-431H6.6, FCAR,
C19orf47, ZBTB8A, FLJ42102, NLRP12, GPN2, KCNJ14, ATP6V0A2, ZNF8, RAD51D, RP11-444E17.6, CTD-3105H18.14, SWSAP1, DFFA, STMND1, CIDECP1, RPL7L1, NKAP, TBXA2R, BCAS4, MSS51, FERRY3, DMC1, RP11-586D19.1, RP5-859M6.1, ESCO2,
AP006285.1, AP006285.2, PRXL2C, RAD51C, EPHA10, MTND2P12, NOL9, C17orf75, DUSP28, ZDHHC24, PDE12, ZBTB8B, CASP16P, GTF2IP11, KIF18B, ZNF556, NOM1, SLC5A5, PSMD9, UQCRHL, DNAAF6, TMEM239, GPR12, RBM28, AP5S1,
SMYD4, CDHR4, PRR27, AP1M1, IZUMO1, SPRED3, ORC6, EMC3-AS1, MOCS3, ASB18, FBXO43, PROSER3, NUP42, BRDT, UMPS, CA5A, ADGRD2, COG8, ZNF850, NEU3, HAMP, KCNA7, KLHL35, TCEANC2, OPA3,
METTL2B, ZBTB3, SLC36A3, IL40, MPLKIP, MPIG6B, AL353898.1, PDCD6IPP2, FGF22, GMEB1, CYP3A43, C20orf144, CEACAM8, PABIR3, NT5DC3, MTBP, IDO2, PMCHL1, CCDC27, ISG20L2, CFAP300, CTD-2521M24.4, AMD1P4, SPACA9, TBC1D27P,
HSCB, ZNF283, GINS4, ANKLE2, MRPS17P1, PRR23C, DNAAF1, AACS, MDS2, SNIP1, RP11-266I3.1, CHRNA5, WFDC8, POLR2D, LRTOMT, TRIM65, DNAJC24, WDR62, RP11-809N15.3, RBM22P2, RP11-286N22.8, IARS2P1, RP11-266L9.1, AL360294.1, RP11-229P13.2,
TRIM59, HARS1, IBA57, SCO1, DHODH, PCDHA9, LRRD1, MTND4P30, ZNF766, TAF8, ABCB9, HARBI1, FCRL2, ZNF724, MS4A10, WDR76, DRAXIN, GOSR1, WDR55, GATD1, RP11-1016B18.1, CTB-134H23.3, ASB6, MED22, ART3,
UBXN2A, RDH13, BCL2L14, TSPAN10, RFT1, CYB561A3, GEMIN6, ST3GAL2, HAUS3, TNFRSF9, AKR1D1, SNRPD1, ZNF557, TMEM192, RP11-648O15.1, KCTD19, OPRD1, CLVS1, KLHDC4, FAM227A, ZNF714, HINFP, WDR31, RP11-820K3.3, XXBAC-BCX105G6.12,
ZIM3, ELOCP33, TRAPPC2, XPNPEP3, FBXO48, TRIM73, DMBT1L1, CIBAR1P2, ATP1B4, ZNF599, NPLOC4, CINP, ABC7-42404400C24.1, C5AR2, FAM221A, SVOP, RP11-345J4.5, CCDC142, PRR19, CCDC81, CIMIP5, CTD-2547L16.3, RPP14, OTUD6A, MTO1,
ZNF713, DZANK1, FRRS1L, VENTXP4, KRTAP9-6, COA7, A1BG, RTBDN, AC016712.1, RSPH10B2, SLC35E1, RP11-333E13.4, LY6G5C, SPRYD4, ZNF674, HOATZ, CHST12, ZNF383, RPS6KA5, TRPC5, MRPL48, AC010287.1, GABPB2, CRCP, SF3B3
